Organism: Drosophila melanogaster
Source: Gene Ontology annotations
Aspect: biological process
Evidence codes: IBA biological aspect of ancestor; IEA electronic annotation; IMP mutant phenotype; ISS sequence or structural similarity

Genes annotated directly (4):
- ZnT49B: involved in, IEA; ISS; IBA
- ZnT33D: involved in, ISS
- ZnT41F: involved in, ISS
- foi (fear-of-intimacy): involved in, IMP PMID:15509557; IMP PMID:16481356

Genes annotated directly: involved in, IEA (7):
Zip102B, Zip42C.1, Zip42C.2, Zip48C, Zip88E, Zip89B, ZnT86D

Further genes annotated to more specific terms (7):
Catsup, Trpm, Zip71B, Zip99C, ZnT35C, ZnT63C, ZnT77C

GO term: zinc ion transport
The directed movement of zinc (Zn II) ions into, out of or within a cell, or between cells, by means of some agent such as a transporter or pore.
Identifier: GO:0006829
Synonyms: zinc II ion transport; zinc transport
Parent terms: is a transition metal ion transport
Child terms with annotated genes: zinc ion transmembrane transport (17)
